Disease: lactic acidosis
Species: Danio rerio
Database: Alliance of Genome Resources disease annotations
Description: A metabolic acidosis characterized by buildup of lactate.
Identifier: DOID:3650
Parent terms: is a metabolic acidosis
Child terms with annotated genes: mitochondrial DNA depletion syndrome 9 (1); mitochondrial pyruvate carrier deficiency (1); GRACILE syndrome (1); combined oxidative phosphorylation deficiency 2 (1); combined oxidative phosphorylation deficiency 3 (1); Congenital Infantile Lactic Acidosis (1)
Evidence codes: IEA electronic annotation; TAS traceable author statement

Associated genes (12):
- dlat (dihydrolipoamide S-acetyltransferase (E2 component of pyruvate dehydrogenase complex)): implicated, TAS (a13) PMID:15070761
- iscua (iron-sulfur cluster assembly enzyme a): implicated via orthology, IEA based on ISCU (Hsa)
- iscub (iron-sulfur cluster assembly enzyme b): implicated via orthology, IEA based on ISCU (Hsa)
- lyrm7 (LYR motif containing 7): implicated via orthology, IEA based on MZM1 (Sce)
- mt-nd6 (NADH dehydrogenase 6, mitochondrial): implicated via orthology, IEA based on mt-Nd6 (Mmu)
- pnpla8 (patatin-like phospholipase domain containing 8): implicated via orthology, IEA based on PNPLA8 (Hsa)
- pygl (phosphorylase, glycogen, liver): implicated via orthology, IEA based on PYGL (Hsa), Pygl (Rno)
- si:dkey-251i10.1 (si:dkey-251i10.1): implicated via orthology, IEA based on PET9 (Sce)
- slc25a4 (solute carrier family 25 member 4): implicated via orthology, IEA based on PET9 (Sce)
- slc25a5 (solute carrier family 25 member 5): implicated via orthology, IEA based on PET9 (Sce)
- slc25a6 (solute carrier family 25 member 6): implicated via orthology, IEA based on PET9 (Sce)
- trmt5 (tRNA methyltransferase 5): implicated via orthology, IEA based on TRM5 (Sce)

Further genes annotated to more specific terms (6):
- suclg1 (succinate-CoA ligase GDP/ADP-forming subunit alph)
- dldh (dihydrolipoamide dehydrogenase)
- mrps16 (mitochondrial ribosomal protein S16)
- mpc1 (mitochondrial pyruvate carrier 1)
- bcs1l (BCS1 ubiquinol-cytochrome c reductase complex chaperone)
- tsfm (Ts translation elongation factor, mitochondrial)
